# Myasthenic Syndrome, Congenital, with Facial Dysmorphism, associated with Acetylcholine Receptor Deficiency

Organism: Homo sapiens
Source: DisGeNET, curated associations
Class: Disease or Syndrome

Associated genes (4):
- CHRNB1 (cholinergic receptor nicotinic beta 1 subunit): score 0.30; CTD; 0 papers
- CHRND (cholinergic receptor nicotinic delta subunit): score 0.30; CTD; 0 papers
- MUSK (muscle associated receptor tyrosine kinase): score 0.30; CTD; 0 papers
- RAPSN (receptor associated protein of the synapse): score 0.30; CTD; 0 papers

UMLS: C1837092
